PMC2652645__F1a
Homo sapiens, Harmonizome dataset PFOCR Pathway Figure Associations 2024

Detailed qualitative dynamic knowledge representation using a BioNetGen model of TLR-4 signaling and preconditioning (Pathway Figure Optical Character Recognition, )

Study: PMC2652645
Link: https://pfocr.wikipathways.org/figures/PMC2652645__F1a.html
Set type: pathway
Association: protein-pathway associations extracted from figures in published literature
Measurement: association by literature curation

Genes (9):
RP1, MAL, IRAK1, CD14, TNF, TRAF6, MYD88, IRAK4, TLR4
